hereditary spastic paraplegia 75
Homo sapiens, Alliance of Genome Resources disease annotations

A hereditary spastic paraplegia that has material basis in mutation in the MAG gene on chromosome 19q13.

Identifier: DOID:0110820
Synonyms: autosomal recessive spastic paraplegia 75; autosomal recessive spastic paraplegia type 75; SPG75
Parent terms: is a autosomal recessive disease; is a cognitive disorder; is a hereditary spastic paraplegia
Evidence codes: IAGP association of genotype and phenotype

Associated genes (1):
- MAG (myelin associated glycoprotein): implicated, IAGP
